Set: NUP116
Organism: Saccharomyces cerevisiae
Source: Enrichr library PPI Hub Proteins
Set type: proteins that physically interact with the named protein or belong to its complex
Resource: http://amp.pharm.mssm.edu/X2K

Genes (122):
YNG1 CLB2 IVY1 TEL2 SEN54 PEX19 NUP100 NUP145 NUP116 SWH1 NUP159 HSP10 CAB3 PRE10 NIS1 TUM1 RRF1 GAR1 KGD2 RPP1A ENA1 CEX1 TYE7 TES1 MED8
AIM36 GWT1 GAS1 NUP49 YAP1 PAU24 RPS8A CRM1 UTR1 YBP1 PSF3 XDJ1 HYR1 NSP1 NUP84 RLI1 YAP3 DUS3 GID7 SAT4 PWP1 SPC72 COR1 MDY2 SER3
MTO1 SSA2 MCH2 GLE1 TTI2 TWF1 TOS6 FMP25 SPO74 LTV1 ECM34 BOS1 AIF1 SMT3 CRG1 SPS18 FLR1 CDC31 MTR2 DCP1 BUD8 SER33 CLG1 MEX67 NUP120
ADH5 FUS1 ATG12 KAP95 JNM1 IKI1 RDL2 IDP1 ZPS1 AFG2 NUP82 ASM4 AIM4 SAP4 PIN2 CBF5 PKH1 SSE1 NUP85 PET54 NUP57 SAS5 LAG1 SEH1 SCD5
SGM1 SMY1 NUP170 UBX7 PRE8 ATG3 NIC96 SEC9 NUP42 UME6 PUP1 GLE2 CLB3 VPS74 SSB1 CAD1 MRPS16 RMT2 VID24 AVT6 GIS3 GDI1
